# GOBP_PROTEIN_DNA_COMPLEX_DISASSEMBLY

Organism: Mus musculus
Source: MSigDB 2026.2.Mm, GO biological process

protein-DNA complex disassembly

Members (24):
- Arid1a (AT-rich interaction domain 1A)
- Ssrp1 (structure specific recognition protein 1)
- Smarcc1 (SWI/SNF related BAF chromatin remodeling complex subunit C1)
- Smarcd1 (SWI/SNF related BAF chromatin remodeling complex subunit D1)
- Smarcc2 (SWI/SNF related BAF chromatin remodeling complex subunit C2)
- Fignl1 (fidgetin-like 1)
- Grwd1 (glutamate-rich WD repeat containing 1)
- Smarcd3 (SWI/SNF related BAF chromatin remodeling complex subunit D3)
- H2bc1 (H2B clustered histone 1)
- Mpo (myeloperoxidase)
- Smarca4 (SWI/SNF related, matrix associated, actin dependent regulator of chromatin, subfamily a, member 4)
- Myc (Myc proto-oncogene, bHLH transcription factor)
- Smarcb1 (SWI/SNF related BAF chromatin remodeling complex subunit B1)
- Rpl23 (ribosomal protein L23)
- Supt16 (SPT16, facilitates chromatin remodeling subunit)
- Atad2 (ATPase family, AAA domain containing 2)
- H2ac25 (H2A clustered histone 25)
- Arid2 (AT-rich interaction domain 2)
- Cebpg (CCAAT/enhancer binding protein gamma)
- Smarcd2 (SWI/SNF related BAF chromatin remodeling complex subunit D2)
- Tnp1 (transition protein 1)
- Firrm (FIGNL1 interacting regulator of recombination and mitosis)
- Smarce1 (SWI/SNF related BAF chromatin remodeling complex subunit E1)
- Atad2b (ATPase family, AAA domain containing 2B)

Exact source: GO:0032986
